# Long Stride Length MP:0010540

Organism: Mus musculus
Source: Enrichr library MGI Mammalian Phenotype Level 4 2024
Set type: genes associated with a phenotype
Resource: http://www.informatics.jax.org/

Genes (12):
Akr1c6, Apc2, Bicd2, Cend1, Dmrt3, Htt, Kcna2, Mtmr2, Shank3, Snca, Spast, Washc4
